# regulation of transepithelial transport

Organism: Bos taurus
Source: Gene Ontology annotations
Aspect: biological process
Evidence codes: IEA electronic annotation

Any process that modulates the frequency, rate or extent of transepithelial transport.

Genes annotated directly: involved in, IEA (4):
- CLDN19 (claudin 19)
- ACTG1 (actin gamma 1)
- CLDN3 (claudin 3)
- ACTB (actin beta)

Identifier: GO:0150111
Parent terms: is a regulation of transport
Regulates: regulates transepithelial transport
